TMEM182
Homo sapiens, miEAA, miRTarBase mature

microRNAs (6):
hsa-miR-6809-5p, hsa-miR-31-5p, hsa-miR-126-5p, hsa-miR-6838-3p, hsa-miR-4795-3p, hsa-miR-182-5p
